Organism: Danio rerio
Source: Gene Ontology annotations
Aspect: molecular function
Evidence codes: IBA biological aspect of ancestor; IEA electronic annotation; IMP mutant phenotype

Genes annotated directly (1):
- gucy2f: enables, IMP PMID:19221799; IEA

Genes annotated directly: enables, IEA (8):
npr1a gucy1a2 gucy1b2 gucy2ca ccdc18 gc2 si:dkey-37g12.1 gucy2cb

Genes annotated directly: enables, IEA; IBA (4):
- npr1b (natriuretic peptide receptor 1b)
- gucy2g
- npr2 (natriuretic peptide receptor 2)
- gucy2d

GO term: guanylate cyclase activity
Catalysis of the reaction: GTP = 3',5'-cyclic GMP + diphosphate.
Identifier: GO:0004383
Synonyms: guanylyl cyclase activity
Parent terms: is a cyclase activity; is a phosphorus-oxygen lyase activity
